Organism: Mus musculus
Source: Mouse Genome Informatics, Mammalian Phenotype annotations of single-gene genotypes

Genes whose perturbation gives this phenotype (11):
- Cdh23 (cadherin related 23 (otocadherin)): Cdh23<v>/Cdh23<+> PMID:14648237; Cdh23<12J>/Cdh23<12J> PMID:20644563; Cdh23<tm1.1Kjn>/Cdh23<tm1.1Kjn> PMID:28287619
- Cdkn2d (cyclin dependent kinase inhibitor 2D): Cdkn2d<tm1Maro>/Cdkn2d<tm1Maro> PMID:17287518
- Hr (Hr, lysine demethylase and nuclear receptor corepressor): Hr<rh>/Hr<rh> PMID:10536052
- Igf1r (insulin-like growth factor I receptor): Igf1r<tm2.1Arge>/Igf1r<tm2.1Arge> PMID:22159122
- Map3k1 (mitogen-activated protein kinase kinase kinase 1): Map3k1<tm1Yxia>/Map3k1<tm1Yxia> PMID:26542706
- Six1 (sine oculis-related homeobox 1): Six1<Cwe>/Six1<Cwe> PMID:19389353
- Slc12a2 (solute carrier family 12, member 2): Slc12a2<tm1Ges>/Slc12a2<tm1Ges> PMID:10480906
- Slc17a8 (solute carrier family 17 (sodium-dependent inorganic phosphate cotransporter), member 8): Slc17a8<tm1Selm>/Slc17a8<tm1Selm> PMID:18674745
- Slc44a2 (solute carrier family 44, member 2): Slc44a2<tm1.2Tec>/Slc44a2<tm1.2Tec> PMID:26463873
- Srrm4 (serine/arginine repetitive matrix 4): Srrm4<bv>/Srrm4<bv> PMID:23055939
- Tmem43 (transmembrane protein 43): Tmem43<em1Cby>/Tmem43<+> PMID:34050020

Further genes annotated to more specific terms (6):
Clrn1 Col11a1 Kcne1 Pou4f3 Slc7a14 Tmprss3

Phenotype: decreased cochlear inner hair cell number
decreased number (or less than the expected single row) of the flask-shaped inner hair sensory cells of the organ of Corti
Identifier: MP:0004396
Synonyms: decreased cochlea auditory IHCs; decreased cochlea auditory inner hair cell number; decreased cochlear IHC number; reduced cochlear inner hair cell number
Parent terms: is a abnormal cochlear inner hair cell number; is a decreased cochlear hair cell number
Child terms with annotated genes: absent cochlear inner hair cells (7)
